single-stranded DNA exodeoxyribonuclease activity
Macaca mulatta, Gene Ontology annotations

Catalysis of the sequential cleavage of mononucleotides from a free 5' or 3' terminus of a single-stranded DNA molecule.

Identifier: GO:0008297
Parent terms: is a DNA exonuclease activity, producing 5'-phosphomonoesters
Child terms with annotated genes: single-stranded DNA 3'-5' DNA exonuclease activity (6); single-stranded DNA 5'-3' DNA exonuclease activity (3)
Aspect: molecular function
Evidence codes: IEA electronic annotation

Genes annotated directly (1):
- MGME1 (mitochondrial genome maintenance exonuclease 1): enables, IEA

Further genes annotated to more specific terms (8):
EXD2, EXO1, EXO5, ISG20, MEIOB, POLE, POLG, TATDN3
